Gene group: Hemoglobin subunits (HB)
Species: Homo sapiens
Database: HGNC gene groups
Description: Hemoglobin; also spelled haemoglobin and abbreviated Hb or Hgb, is the iron-containing oxygen-transport metalloprotein in the red blood cells of all vertebrates (with the exception of the fish family Channichthyidae ) as well as the tissues of some invertebrates. Hemoglobin in the blood carries oxygen from the respiratory organs (lungs or gills) to the rest of the body (i.e. the tissues). There it releases the oxygen to permit aerobic respiration to provide energy to power the functions of the organism in the process called metabolism.
Identifier: HGNC group 940

Members (13):
HBA1, HBA2, HBAP1, HBB, HBBP1, HBD, HBE1, HBG1, HBG2, HBM, HBQ1, HBZ, HBZP1
